uterine epithelium development
Rattus norvegicus, Gene Ontology annotations

The progression of an epithelium of the uterus over time from its initial formation to the mature structure. An epithelium is a tissue that covers the internal or external surfaces of an anatomical structure.

Identifier: GO:0035847
Synonyms: uterus epithelial development
Parent terms: is a oviduct epithelium development; part of uterus development
Aspect: biological process
Evidence codes: IEA electronic annotation; ISO sequence orthology; ISS sequence or structural similarity

Genes annotated directly (3):
- Lhx1 (LIM homeobox 1): involved in, ISS; IEA; ISO
- Cdh1 (cadherin 1): involved in, ISO
- Errfi1 (ERBB receptor feedback inhibitor 1): acts upstream of or within, ISO
